Gene list: GLRL(WBbt:0004784)
Species: Caenorhabditis elegans
Database: WormEnrichr library Anatomic Associations WormBase 2018
Set type: genes associated with an anatomical structure

Genes (12):
lgc-55 fbl-1 gly-18 unc-46 inx-22 snf-11 rrc-1 nep-2 egl-6 ncam-1 dig-1 mig-6
